GO term: proteasome-activating activity
Species: Drosophila melanogaster
Database: Gene Ontology annotations
Description: Catalysis of the reaction: ATP + H2O = ADP + phosphate, which promotes unfolding of protein substrates, and channel opening of the core proteasome.
Identifier: GO:0036402
Synonyms: ATPase involved in positive regulation of proteasomal protein catabolic process; proteasomal ATPase activity; proteasome-activating ATPase activity
Parent terms: is a polypeptide conformation or assembly isomerase activity; is a ATP-dependent activity
Aspect: molecular function
Evidence codes: IBA biological aspect of ancestor; IEA electronic annotation; ISM sequence model

Genes annotated directly (9):
- Rpt6 (Regulatory particle triple-A ATPase 6): enables, IBA; ISM PMID:11371584
- Rpt6R (Regulatory particle triple-A ATPase 6-related): enables, IBA; ISM PMID:11371584
- Rpt1 (Regulatory particle triple-A ATPase 1): enables, IBA; ISM PMID:11371584
- Rpt4 (Regulatory particle triple-A ATPase 4): enables, IEA; IBA; ISM PMID:11371584
- Rpt3R (Regulatory particle triple-A ATPase 3-related): enables, IBA; ISM PMID:11371584
- Rpt5 (Regulatory particle triple-A ATPase 5): enables, IEA; IBA; ISM PMID:11371584
- Rpt2 (Regulatory particle triple-A ATPase 2): enables, IEA; IBA; ISM PMID:11371584
- Rpt3 (Regulatory particle triple-A ATPase 3): enables, IBA; ISM PMID:11371584
- Rpt4R (Regulatory particle triple-A ATPase 4-related): enables, IEA; IBA; ISM PMID:11371584
